Organism: Homo sapiens
Source: Enrichr library lncHUB lncRNA Co-Expression
Set type: genes whose expression correlates most with the named gene across public RNA-seq samples
Resource: https://amp.pharm.mssm.edu/lnchub/

Genes (100):
- ACBD3 (acyl-CoA binding domain containing 3)
- ADGRF1 (adhesion G protein-coupled receptor F1)
- ADGRF5 (adhesion G protein-coupled receptor F5)
- ADIPOR1 (adiponectin receptor 1)
- AHR (aryl hydrocarbon receptor)
- ALDH3B1 (aldehyde dehydrogenase 3 family member B1)
- ARF4 (ARF GTPase 4)
- BCL9L (BCL9 like)
- BROX (BRO1 domain and CAAX motif containing)
- BTBD9 (BTB domain containing 9)
- BTG3 (BTG anti-proliferation factor 3)
- C1orf116 (chromosome 1 open reading frame 116)
- CAPN2 (calpain 2)
- CAPN8 (calpain 8)
- CATSPERT (catsper channel auxiliary subunit tau)
- CCNJL (cyclin J like)
- CD47 (CD47 molecule)
- CD55 (CD55 molecule (Cromer blood group))
- CDC42BPA (CDC42 binding protein kinase alpha)
- CDKL2 (cyclin dependent kinase like 2)
- CEACAM6 (CEA cell adhesion molecule 6)
- CNOT8 (CCR4-NOT transcription complex subunit 8)
- CXCL16 (C-X-C motif chemokine ligand 16)
- DESI2 (desumoylating isopeptidase 2)
- DRAM1 (DNA damage regulated autophagy modulator 1)
- EDEM1 (ER degradation enhancing alpha-mannosidase like protein 1)
- FOLR1 (folate receptor alpha)
- GORASP2 (golgi reassembly stacking protein 2)
- GRAMD2A (GRAM domain containing 2A)
- HOPX (HOP homeobox)
- HOXD1 (homeobox D1)
- ICAM1 (intercellular adhesion molecule 1)
- KCNK15 (potassium two pore domain channel subfamily K member 15)
- KCNQ3 (potassium voltage-gated channel subfamily Q member 3)
- KDELR3 (KDEL endoplasmic reticulum protein retention receptor 3)
- KLK7 (kallikrein related peptidase 7)
- LGSN (lengsin, lens protein with glutamine synthetase domain)
- LPCAT1 (lysophosphatidylcholine acyltransferase 1)
- LTA4H (leukotriene A4 hydrolase)
- MAL2 (mal, T cell differentiation protein 2)
- MALL (mal, T cell differentiation protein like)
- MBIP (MAP3K12 binding inhibitory protein 1)
- MPP7 (MAGUK p55 scaffold protein 7)
- MROH6 (maestro heat like repeat family member 6)
- MSLN (mesothelin)
- MSLNL (mesothelin like)
- MUC1 (mucin 1, cell surface associated)
- MUC16 (mucin 16, cell surface associated)
- NAPSA (napsin A aspartic peptidase)
- NINJ2 (ninjurin 2)
- NUP210L (nucleoporin 210 like)
- OPN3 (opsin 3)
- OSMR (oncostatin M receptor)
- PIP5K1A (phosphatidylinositol-4-phosphate 5-kinase type 1 alpha)
- PIP5KL1 (phosphatidylinositol-4-phosphate 5-kinase like 1)
- PLA2G10 (phospholipase A2 group X)
- PODNL1 (podocan like 1)
- PRKCI (protein kinase C iota)
- PTPRU (protein tyrosine phosphatase receptor type U)
- REEP3 (receptor accessory protein 3)
- RHOBTB2 (Rho related BTB domain containing 2)
- RNASE1 (ribonuclease A family member 1, pancreatic)
- RNF145 (ring finger protein 145)
- ROS1 (ROS proto-oncogene 1, receptor tyrosine kinase)
- SCGB3A2 (secretoglobin family 3A member 2)
- SCNN1A (sodium channel epithelial 1 subunit alpha)
- SDR16C5 (short chain dehydrogenase/reductase family 16C member 5)
- SFTA2 (surfactant associated 2)
- SFTA3 (surfactant associated 3)
- SFTPB (surfactant protein B)
- SFTPD (surfactant protein D)
- SLC22A31 (solute carrier family 22 member 31)
- SLC26A9 (solute carrier family 26 member 9)
- SLC34A2 (solute carrier family 34 member 2)
- SLC50A1 (solute carrier family 50 member 1)
- SMPDL3B (sphingomyelin phosphodiesterase acid like 3B)
- SPON1 (spondin 1)
- SRD5A3 (steroid 5 alpha-reductase 3)
- ST6GALNAC4 (ST6 N-acetylgalactosaminide alpha-2,6-sialyltransferase 4)
- STK17B (serine/threonine kinase 17b)
- SUSD2 (sushi domain containing 2)
- TMEM125 (transmembrane protein 125)
- TMEM165 (transmembrane protein 165)
- TMEM92 (transmembrane protein 92)
- TRAM1 (translocation associated membrane protein 1)
- TREM1 (triggering receptor expressed on myeloid cells 1)
- UBE2W (ubiquitin conjugating enzyme E2 W)
- UBTD1 (ubiquitin domain containing 1)
- VKORC1L1 (vitamin K epoxide reductase complex subunit 1L1)
- WFDC10B (WAP four-disulfide core domain 10B)
- WFDC3 (WAP four-disulfide core domain 3)
- WT1 (WT1 transcription factor)
- XAGE1A (X antigen family member 1A)
- XAGE1B (X antigen family member 1B)
- XPR1 (xenotropic and polytropic retrovirus receptor 1)
- ZDHHC16 (zDHHC palmitoyltransferase 16)
- ZDHHC21 (zDHHC palmitoyltransferase 21)
- ZDHHC9 (zDHHC palmitoyltransferase 9)
- ZFP92 (ZFP92 zinc finger protein)
- ZNF281 (zinc finger protein 281)

Gene list: LINC01655
